GO Biological Process Annotations 2015
Organism: Homo sapiens
Source: Harmonizome

## positive regulation of fibril organization
Any process that activates or increases the frequency, rate or extent of fibril organization. (Gene Ontology, GO_1902905)
Genes: GPX1

## positive regulation of cd24 biosynthetic process
Any process that activates or increases the frequency, rate or extent of CD24 biosynthetic process. (Gene Ontology, GO_2000560)
Genes: PLCB1

## positive regulation of tendon cell differentiation
Any process that activates or increases the frequency, rate or extent of tendon cell differentiation. (Gene Ontology, GO_2001051)
Genes: GDF7

## negative regulation of catecholamine metabolic process
Any process that stops, prevents, or reduces the frequency, rate or extent of the chemical reactions and pathways involving catecholamine. (Gene Ontology, GO_0045914)
Genes: COMT, SNCA

## nucleolus organization
A process that is carried out at the cellular level which results in the assembly, arrangement of constituent parts, or disassembly of the nucleolus. (Gene Ontology, GO_0007000)
Genes: NOLC1, PES1, POLR1B, RPS19, RRN3

## chromatin maintenance
The chromatin organization process that preserves chromatin in a stable functional or structural state. (Gene Ontology, GO_0070827)
Genes: MTHFR, SUPV3L1, WDHD1

## udp-glucosylation
The covalent attachment of a UDP-glucose residue to a substrate molecule. (Gene Ontology, GO_0097359)
Genes: UGGT1, UGGT2

## pyridoxine metabolic process
The chemical reactions and pathways involving pyridoxine, 2-methyl-3-hydroxy-4,5-bis(hydroxymethyl)pyridine, one of the vitamin B6 compounds. Pyridoxal, pyridoxamine and pyridoxine are collectively known as vitamin B6, and are efficiently converted to the biologically active form of vitamin B6, pyridoxal phosphate. (Gene Ontology, GO_0008614)
Genes: PNPO, PSAT1

## oxidative single-stranded dna demethylation
Removal of the methyl group from one or more nucleotides within a single-stranded DNA molecule involving the oxidation (i.e. electron loss) of one or more atoms. (Gene Ontology, GO_0035552)
Genes: ALKBH3, FTO

## metanephric glomerular visceral epithelial cell development
The process whose specific outcome is the progression of a metanephric glomerular visceral epithelial cell over time, from its formation to the mature structure. A metanephric glomerular visceral epithelial cell is a specialized epithelial cell that contains feet that interdigitate with the feet of other glomerular epithelial cells in the metanephros. (Gene Ontology, GO_0072249)
Genes: LAMB2, NPHS2

## lysosomal lumen ph elevation
Any process that increases the pH of the lysosomal lumen, measured by the concentration of the hydrogen ion. (Gene Ontology, GO_0035752)
Genes: CLN3

## membrane raft distribution
The process that establishes the spatial arrangement of membrane rafts within a cellular membrane. (Gene Ontology, GO_0031580)
Genes: CD2, DOCK2, MAL

## creatine transmembrane transport
The directed movement of creatine across a membrane. (Gene Ontology, GO_1902598)
Genes: SLC16A12, SLC6A8

## stat protein import into nucleus
The directed movement of dimerized STAT (Signal Transducers and Activators of Transcription) proteins into the nucleus following activation by members of the janus activated kinase (JAK) family of tyrosine kinases. (Gene Ontology, GO_0007262)
Genes: EGF, F2R, HES1, JAK2, JAK3

## cellular cadmium ion homeostasis
Any process involved in the maintenance of an internal steady state of cadmium ions at the level of a cell. (Gene Ontology, GO_0006876)
Genes: SLC11A1

## protein localization to cell leading edge
A process in which a protein is transported to, or maintained in, a location within a cell leading edge. (Gene Ontology, GO_1902463)
Genes: CORO1B, RAB13

## mrna 5'-splice site recognition
Recognition of the intron 5'-splice site by components of the assembling spliceosome. (Gene Ontology, GO_0000395)
Genes: PSIP1, SNRPC, SRSF1, SRSF12

## calcium ion import into cell
The directed movement of calcium ions from outside of a cell into the cytoplasmic compartment. This may occur via transport across the plasma membrane or via endocytosis. (Gene Ontology, GO_1990035)
Genes: ATP2B4, SLC8A3

## cytoplasm organization
A process that is carried out at the cellular level which results in the assembly, arrangement of constituent parts, or disassembly of the cytoplasm. The cytoplasm is all of the contents of a cell excluding the plasma membrane and nucleus, but including other subcellular structures. (Gene Ontology, GO_0007028)
Genes: FOSL1, KIF5B, PADI6, RRN3, TFCP2L1, ZMIZ1

## histone h3-k9 dimethylation
The modification of histone H3 by addition of two methyl groups to lysine at position 9 of the histone. (Gene Ontology, GO_0036123)
Genes: KDM3A, SUV39H1, SUV39H2

## inositol trisphosphate metabolic process
The chemical reactions and pathways involving myo-inositol phosphate, 1,2,3,4,5,6-cyclohexanehexol, with three phosphate groups attached. (Gene Ontology, GO_0032957)
Genes: ITPK1, PLCG2, PTAFR

## homoserine metabolic process
The chemical reactions and pathways involving homoserine, alpha-amino-gamma-hydroxybutyric acid, an intermediate in the biosynthesis of cystathionine, threonine and methionine. (Gene Ontology, GO_0009092)
Genes: CTH

## plasma membrane copper ion transport
The directed movement of copper ions across the plasma membrane. (Gene Ontology, GO_0015679)
Genes: ATP7A

## snrna pseudouridine synthesis
The intramolecular conversion of uridine to pseudouridine in an snRNA molecule. (Gene Ontology, GO_0031120)
Genes: DKC1

## positive regulation of platelet aggregation
Any process that activates or increases the frequency, rate or extent of platelet aggregation. Platelet aggregation is the adhesion of one platelet to one or more other platelets via adhesion molecules. (Gene Ontology, GO_1901731)
Genes: DMTN

## negative regulation of interleukin-6 biosynthetic process
Any process that stops, prevents, or reduces the frequency, rate or extent of the chemical reactions and pathways resulting in the formation of interleukin-6. (Gene Ontology, GO_0045409)
Genes: FOXJ1, GHRL, GHSR, NLRP12, PRG4

## regulation of dna ligation
Any process that modulates the frequency, rate or extent of DNA ligation, the re-formation of a broken phosphodiester bond in the DNA backbone, carried out by DNA ligase. (Gene Ontology, GO_0051105)
Genes: APLF, PARP3, RAD51

## negative regulation of beta-amyloid formation
Any process that stops, prevents or reduces the frequency, rate or extent of beta-amyloid formation. (Gene Ontology, GO_1902430)
Genes: ABCA7, APOE, CLU, HAP1, OLFM1, SORL1

## kynurenic acid metabolic process
The chemical reactions and pathways involving kynurenic acid, 4-hydroxyquinoline-2-carboxylic acid. (Gene Ontology, GO_0034275)
Genes: IDO1

## cell migration involved in vasculogenesis
The orderly movement of a cell from one site to another that will contribute to the differentiation of an endothelial cell that will form de novo blood vessels and tubes. (Gene Ontology, GO_0035441)
Genes: PDGFRB, SETD2, TBX5

